Organism: Homo sapiens
Source: miEAA, NPInter precursor

microRNAs (1):
hsa-mir-150

microRNA set: NONHSAG007363
